Set: UM-UC-3
Species: Homo sapiens
Database: Harmonizome dataset Sanger Dependency Map Cancer Cell Line Proteomics
Description: cell line derived from Bladder Carcinoma Tumour (Cell Model Passports, SIDM01182)
Link: https://cellmodelpassports.sanger.ac.uk/passports/SIDM01182
Set type: cell line
Association: gene-cell line associations by differential expression of genes across cell lines
Measurement: protein expression by mass spectrometry

Higher abundance (99):
- AAAS (aladin WD repeat nucleoporin)
- ACAT1 (acetyl-CoA acetyltransferase 1)
- ADISSP (adipose secreted signaling protein)
- AFAP1L2 (actin filament associated protein 1 like 2)
- AHNAK2 (AHNAK nucleoprotein 2)
- AIRIM (AFG2 interacting ribosome maturation factor)
- AMFR (autocrine motility factor receptor)
- ANKFY1 (ankyrin repeat and FYVE domain containing 1)
- APOO (apolipoprotein O)
- ASPM (assembly factor for spindle microtubules)
- ATF7 (activating transcription factor 7)
- BCCIP (BRCA2 and CDKN1A interacting protein)
- BLM (BLM RecQ like helicase)
- BPIFB2 (BPI fold containing family B member 2)
- C11orf68 (chromosome 11 open reading frame 68)
- C1QBP (complement C1q binding protein)
- CAMKK2 (calcium/calmodulin dependent protein kinase kinase 2)
- CDCP1 (CUB domain containing protein 1)
- CLPB (ClpB family mitochondrial disaggregase)
- CLPX (caseinolytic mitochondrial matrix peptidase chaperone subunit X)
- CLUH (CLUH binding protein of NUMT mRNA)
- COL3A1 (collagen type III alpha 1 chain)
- CRABP2 (cellular retinoic acid binding protein 2)
- CTHRC1 (collagen triple helix repeat containing 1)
- CYC1 (cytochrome c1)
- DCTN5 (dynactin subunit 5)
- DNAJC5 (DnaJ heat shock protein family (Hsp40) member C5)
- DYNLL1 (dynein light chain LC8-type 1)
- DZIP3 (DAZ interacting zinc finger protein 3)
- ECHDC1 (ethylmalonyl-CoA decarboxylase 1)
- EIF4G2 (eukaryotic translation initiation factor 4 gamma 2)
- EIF5A (eukaryotic translation initiation factor 5A)
- ERLIN1 (ER lipid raft associated 1)
- ESF1 (ESF1 nucleolar pre-rRNA processing protein)
- FABP5P11 (fatty acid binding protein 5 pseudogene 11)
- FAM162A (family with sequence similarity 162 member A)
- GEMIN5 (gem nuclear organelle associated protein 5)
- GNPNAT1 (glucosamine-phosphate N-acetyltransferase 1)
- HEBP1 (heme binding protein 1)
- HK2 (hexokinase 2)
- HSDL1 (hydroxysteroid dehydrogenase like 1)
- HSPA9 (heat shock protein family A (Hsp70) member 9)
- HSPBAP1 (HSPB1 associated protein 1)
- INTS3 (integrator complex subunit 3)
- KIF4A (kinesin family member 4A)
- KPNA3 (karyopherin subunit alpha 3)
- LARP1 (La ribonucleoprotein 1, translational regulator)
- M6PR (mannose-6-phosphate receptor, cation dependent)
- MAP2K1 (mitogen-activated protein kinase kinase 1)
- MKKS (MKKS centrosomal shuttling protein)
- MLST8 (MTOR associated protein MLST8)
- MMP1 (matrix metallopeptidase 1)
- MMP27 (matrix metallopeptidase 27)
- MORF4L2 (mortality factor 4 like 2)
- MPDU1 (mannose-P-dolichol utilization defect 1)
- MRPS16 (mitochondrial ribosomal protein S16)
- MRPS18B (mitochondrial ribosomal protein S18B)
- MTG1 (mitochondrial ribosome associated GTPase 1)
- NAPRT (nicotinate phosphoribosyltransferase)
- NBN (nibrin)
- NDRG1 (N-myc downstream regulated 1)
- NDRG3 (NDRG family member 3)
- NEDD4L (NEDD4 like E3 ubiquitin protein ligase)
- NFKBIE (NFKB inhibitor epsilon)
- NSFL1C (NSFL1 cofactor)
- NUP35 (nucleoporin 35)
- NUP88 (nucleoporin 88)
- PANK4 (pantothenate kinase 4 (inactive))
- PI4KA (phosphatidylinositol 4-kinase alpha)
- PPP1R12C (protein phosphatase 1 regulatory subunit 12C)
- PREPL (prolyl endopeptidase like)
- PTCD3 (pentatricopeptide repeat domain 3)
- PURA (purine rich element binding protein A)
- RAD50 (RAD50 double strand break repair protein)
- RHOXF1 (Rhox homeobox family member 1)
- RPP25L (ribonuclease P/MRP subunit p25 like)
- RPS3P1 (ribosomal protein S3 pseudogene 1)
- SH3KBP1 (SH3 domain containing kinase binding protein 1)
- SMS (spermine synthase)
- SRRT (serrate, RNA effector molecule)
- STXBP2 (syntaxin binding protein 2)
- SURF4 (surfeit 4)
- SYNCRIP (synaptotagmin binding cytoplasmic RNA interacting protein)
- TAX1BP3 (Tax1 binding protein 3)
- TENM3 (teneurin transmembrane protein 3)
- TMEM230 (transmembrane protein 230)
- TRMT61A (tRNA methyltransferase 61A)
- TXNRD1 (thioredoxin reductase 1)
- UAP1 (UDP-N-acetylglucosamine pyrophosphorylase 1)
- UBE2C (ubiquitin conjugating enzyme E2 C)
- UQCRFS1 (ubiquinol-cytochrome c reductase, Rieske iron-sulfur polypeptide 1)
- UQCRH (ubiquinol-cytochrome c reductase hinge protein)
- USP33 (ubiquitin specific peptidase 33)
- WDR47 (WD repeat domain 47)
- XPO6 (exportin 6)
- XRN2 (5'-3' exoribonuclease 2)
- XTBD1 (XRN2 binding domain containing 1)
- YBX3 (Y-box binding protein 3)
- YWHAE (tyrosine 3-monooxygenase/tryptophan 5-monooxygenase activation protein epsilon)

Lower abundance (100):
- MTCH1 (mitochondrial carrier 1)
- ISLR2 (immunoglobulin superfamily containing leucine rich repeat 2)
- ING1 (inhibitor of growth family member 1)
- CXCL11 (C-X-C motif chemokine ligand 11)
- FLAD1 (flavin adenine dinucleotide synthetase 1)
- LRP11 (LDL receptor related protein 11)
- SNX8 (sorting nexin 8)
- SKP2 (S-phase kinase associated protein 2)
- TTC19 (tetratricopeptide repeat domain 19)
- TSC22D1 (TSC22 domain family member 1)
- URB2 (URB2 ribosome biogenesis homolog)
- SIX4 (SIX homeobox 4)
- STXBP4 (syntaxin binding protein 4)
- KIFC3 (kinesin family member C3)
- HSD17B10 (hydroxysteroid 17-beta dehydrogenase 10)
- POMT2 (protein O-mannosyltransferase 2)
- LRCH4 (leucine rich repeats and calponin homology domain containing 4)
- ZFAND2B (zinc finger AN1-type containing 2B)
- LIN7A (lin-7 cell polarity scaffold A)
- LOC101928860
- LOC105377500
- DLGAP4 (DLG associated protein 4)
- LGALSL (galectin like)
- NEDD1 (NEDD1 gamma-tubulin ring complex targeting factor)
- AP1S2 (adaptor related protein complex 1 subunit sigma 2)
- DDX59 (DEAD-box helicase 59)
- FTL (ferritin light chain)
- PCLO (piccolo presynaptic cytomatrix protein)
- BAIAP2 (BAR/IMD domain containing adaptor protein 2)
- NDUFB7 (NADH:ubiquinone oxidoreductase subunit B7)
- TMEM205 (transmembrane protein 205)
- PCYT2 (phosphate cytidylyltransferase 2, ethanolamine)
- SETD1A (SET domain containing 1A, histone lysine methyltransferase)
- SUPT20HL1 (SUPT20H like 1)
- HLA-DRB5 (major histocompatibility complex, class II, DR beta 5)
- TFAP4 (transcription factor AP-4)
- BLOC1S5 (biogenesis of lysosomal organelles complex 1 subunit 5)
- ARHGAP4 (Rho GTPase activating protein 4)
- ACSF3 (acyl-CoA synthetase family member 3)
- ETFA (electron transfer flavoprotein subunit alpha)
- ANAPC4 (anaphase promoting complex subunit 4)
- MYEF2 (myelin expression factor 2)
- PATZ1 (POZ/BTB and AT hook containing zinc finger 1)
- WDR81 (WD repeat domain 81)
- TNFRSF10B (TNF receptor superfamily member 10b)
- ANKH (ANKH inorganic pyrophosphate transport regulator)
- AGL (amylo-alpha-1,6-glucosidase and 4-alpha-glucanotransferase)
- QSOX1 (quiescin sulfhydryl oxidase 1)
- SYVN1 (synoviolin 1)
- ACTR8 (actin related protein 8)
- ZNF24 (zinc finger protein 24)
- GNAI1 (G protein subunit alpha i1)
- ERCC1 (ERCC excision repair 1, endonuclease non-catalytic subunit)
- PLXNB2 (plexin B2)
- TAF13 (TATA-box binding protein associated factor 13)
- KYNU (kynureninase)
- MGAT4B (alpha-1,3-mannosyl-glycoprotein 4-beta-N-acetylglucosaminyltransferase B)
- IBA57 (iron-sulfur cluster assembly factor IBA57)
- EFCAB5 (EF-hand calcium binding domain 5)
- FGFRL1 (fibroblast growth factor receptor like 1)
- PKP4 (plakophilin 4)
- PRDX2 (peroxiredoxin 2)
- ZC3H8 (zinc finger CCCH-type containing 8)
- ETFB (electron transfer flavoprotein subunit beta)
- ID1 (inhibitor of DNA binding 1)
- MED26 (mediator complex subunit 26)
- RAB3GAP1 (RAB3 GTPase activating protein catalytic subunit 1)
- TTI2 (TELO2 interacting protein 2)
- NDUFA7 (NADH:ubiquinone oxidoreductase subunit A7)
- RAB3GAP2 (RAB3 GTPase activating non-catalytic protein subunit 2)
- TMEM9 (transmembrane protein 9)
- NNT (nicotinamide nucleotide transhydrogenase)
- ATP9A (ATPase phospholipid transporting 9A)
- SYNC (syncoilin, intermediate filament protein)
- ACSF2 (acyl-CoA synthetase family member 2)
- CSTF2T (cleavage stimulation factor subunit 2 tau variant)
- FAT1 (FAT atypical cadherin 1)
- EPB41 (erythrocyte membrane protein band 4.1)
- ZHX2 (zinc fingers and homeoboxes 2)
- RABEP2 (rabaptin, RAB GTPase binding effector protein 2)
- SCP2 (sterol carrier protein 2)
- MZT2B (mitotic spindle organizing protein 2B)
- MTNAP1 (mitochondrial nucleoid associated protein 1)
- WLS (Wnt ligand secretion mediator)
- FBXO2 (F-box protein 2)
- FLOT2 (flotillin 2)
- KRT75 (keratin 75)
- RABEPK (Rab9 effector protein with kelch motifs)
- POU2F1 (POU class 2 homeobox 1)
- BLOC1S3 (biogenesis of lysosomal organelles complex 1 subunit 3)
- CPNE1 (copine 1)
- CCNA2 (cyclin A2)
- GPC4 (glypican 4)
- GLMP (glycosylated lysosomal membrane protein)
- AHCYL2 (adenosylhomocysteinase like 2)
- SUMF1 (sulfatase modifying factor 1)
- MFGE8 (milk fat globule EGF and factor V/VIII domain containing)
- NSMCE2 (NSE2 SUMO ligase component of SMC5/6 complex)
- MAN2B1 (mannosidase alpha class 2B member 1)
- WDR44 (WD repeat domain 44)
